MED11 (Homo sapiens): relations recorded in curated interaction databases

MED11 interacts with ABI2 (IntAct/BioGRID) [PMID 32296183]; ACAD11 (BioGRID) [PMID 24981860]; APOA2 (BioGRID) [PMID 24981860]; APP (BioGRID) [PMID 21832049]; ATP5PO (BIND) [PMID 15989967]; BAGE3 (BIND) [PMID 15989967]; BRD3 (BioGRID) [PMID 30554943]; BRD4 (BioGRID) [PMID 30554943, 32416067]; BRWD1 (BIND) [PMID 15989967]; C9orf72 (IntAct) [PMID 29950492]; CCDC120 (IntAct/BioGRID) [PMID 32296183]; CCNC (IntAct/BioGRID/HPRD) [PMID 15175163, 24981860, 28514442, 33961781, 35271311]; CCNH (IntAct) [PMID 33707221]; CDK11B (HPRD) [PMID 15175163]; CDK19 (IntAct/BioGRID) [PMID 15175163, 23602568, 24981860, 33961781, 35271311]; CDK7 (IntAct) [PMID 33707221]; CDK8 (IntAct/BioGRID/HPRD) [PMID 15175163, 23602568, 24981860, 26496610, 29568061, 35271311]; CFAP298 (BIND) [PMID 15989967]; CFTR (IntAct) [PMID 35156780]; CNTROB (IntAct/BioGRID) [PMID 26496610]; CRYZL1 (BIND) [PMID 15989967]; CTDP1 (BioGRID) [PMID 35271311]; DNAJC28 (BIND) [PMID 15989967]; DSCAM (BIND) [PMID 15989967]; EPAS1 (BioGRID) [PMID 23275444].
MED11 interacts with ERCC2 (IntAct) [PMID 33707221]; ERCC3 (IntAct) [PMID 33707221]; EVA1C (BIND) [PMID 15989967]; FBXL19 (BioGRID) [PMID 33961781]; FBXW7 (BioGRID) [PMID 23322298, 25720964]; GART (BIND) [PMID 15989967]; GCSH (IntAct/BioGRID) [PMID 32296183]; GET1 (BIND) [PMID 15989967]; GTF2A1 (IntAct) [PMID 33707221]; GTF2A2 (IntAct) [PMID 33707221]; GTF2B (IntAct/BioGRID) [PMID 33707221, 35271311]; GTF2E1 (IntAct) [PMID 33707221]; GTF2E2 (IntAct) [PMID 33707221]; GTF2F1 (IntAct) [PMID 33707221]; GTF2F2 (IntAct) [PMID 33707221]; GTF2H1 (IntAct) [PMID 33707221]; GTF2H2 (IntAct) [PMID 33707221]; GTF2H3 (IntAct) [PMID 33707221]; GTF2H4 (IntAct) [PMID 33707221]; GTF2H5 (IntAct) [PMID 33707221]; HMGN1 (BIND) [PMID 15989967]; IFNAR1 (BIND) [PMID 15989967]; IFNGR2 (BIND) [PMID 15989967]; IL10RB (BIND) [PMID 15989967]; ITSN1 (BIND) [PMID 15989967].
MED11 interacts with JMJD6 (BioGRID) [PMID 35271311]; KCNJ15 (BIND) [PMID 15989967]; KRTAP6-3 (BIND) [PMID 15989967]; LCA5L (BIND) [PMID 15989967]; LINC00479 (BIND) [PMID 15989967]; MED1 (IntAct/BioGRID/HPRD) [PMID 15175163, 15989967, 22939629, 24882805, 24981860, 28514442 and 2 more]; MED10 (IntAct/BioGRID) [PMID 12584197, 14576168, 14638676, 15175163, 15989967, 22939629 and 6 more]; MED12 (IntAct/BioGRID/HPRD) [PMID 15175163, 20133760, 22939629, 24981860, 26496610, 33961781 and 1 more]; MED12L (BioGRID) [PMID 24981860, 35271311]; MED13 (IntAct/BioGRID/HPRD) [PMID 15175163, 24981860, 29568061, 35271311]; MED13L (IntAct/BioGRID) [PMID 15175163, 24981860, 35271311]; MED14 (IntAct/BioGRID/HPRD) [PMID 15175163, 22939629, 24882805, 24981860, 26344197, 33707221 and 1 more]; MED15 (IntAct/BioGRID/HPRD) [PMID 15175163, 24882805, 24981860, 26344197, 33707221, 35271311]; MED16 (IntAct/BioGRID/HPRD) [PMID 15175163, 22939629, 24882805, 24981860, 26344197, 33707221 and 1 more]; MED17 (IntAct/BioGRID/HPRD) [PMID 15175163, 22939629, 24882805, 24981860, 26344197, 33707221 and 2 more]; MED18 (IntAct/BioGRID/HPRD) [PMID 15175163, 22939629, 24882805, 24981860, 26344197, 28514442 and 3 more]; MED19 (IntAct/BioGRID/HPRD) [PMID 14576168, 14638676, 15175163, 21729782, 24882805, 24981860 and 5 more]; MED20 (IntAct/BioGRID/HPRD) [PMID 15175163, 24882805, 24981860, 25281560, 26344197, 33707221 and 2 more]; MED21 (IntAct/BioGRID/HPRD) [PMID 15175163, 22939629, 24882805, 24981860, 28514442, 33707221 and 2 more]; MED22 (BIND/IntAct/BioGRID/HPRD) [PMID 12584197, 15175163, 24882805, 24981860, 33707221, 33961781 and 1 more]; MED23 (IntAct/BioGRID/HPRD) [PMID 15175163, 24882805, 33707221, 33961781, 35271311]; MED24 (IntAct/BioGRID/HPRD) [PMID 15175163, 22939629, 24882805, 24981860, 26344197, 33707221 and 2 more]; MED25 (IntAct/BioGRID/HPRD) [PMID 15175163, 24882805, 33707221, 35271311]; MED26 (IntAct/BioGRID/HPRD) [PMID 15175163, 21729782, 24882805, 24981860, 35271311]; MED27 (IntAct/BioGRID) [PMID 15175163, 24882805, 24981860, 26344197, 33707221, 35271311].
MED11 interacts with MED28 (IntAct/BioGRID/HPRD) [PMID 15175163, 20133760, 24882805, 24981860, 33707221, 33961781 and 1 more]; MED29 (IntAct/BioGRID/HPRD) [PMID 14576168, 14638676, 15175163, 22939629, 24882805, 24981860 and 4 more]; MED30 (IntAct/BioGRID/HPRD) [PMID 15175163, 24882805, 24981860, 26344197, 33707221, 35271311]; MED31 (IntAct/BioGRID/HPRD) [PMID 15175163, 24882805, 24981860, 33707221, 35271311]; MED4 (IntAct/BioGRID/HPRD) [PMID 15175163, 22939629, 24882805, 24981860, 25281560, 26344197 and 3 more]; MED6 (IntAct/BioGRID/HPRD) [PMID 15175163, 22939629, 24882805, 24981860, 26344197, 33707221 and 1 more]; MED7 (IntAct/BioGRID/HPRD) [PMID 15175163, 24882805, 24981860, 26186194, 28514442, 33707221 and 2 more]; MED8 (IntAct/BioGRID/HPRD) [PMID 12584197, 15175163, 22939629, 24882805, 24981860, 26344197 and 3 more]; MED9 (IntAct/BioGRID/HPRD) [PMID 14638676, 15175163, 24882805, 24981860, 33707221, 35271311]; MIS18A (BIND) [PMID 15989967]; MNAT1 (IntAct) [PMID 33707221]; NCAM2 (BIND) [PMID 15989967]; NDEL1 (IntAct/BioGRID) [PMID 32296183]; NME7 (IntAct/BioGRID) [PMID 32296183]; NRIP1 (BIND) [PMID 15989967]; NUDCD1 (IntAct) [PMID 29021621]; PAXBP1 (BIND) [PMID 15989967]; POLR2A (IntAct/BioGRID) [PMID 24981860, 33707221, 35271311]; POLR2B (IntAct/BioGRID) [PMID 24981860, 33707221, 35271311]; POLR2C (IntAct/BioGRID) [PMID 24981860, 33707221, 35271311]; POLR2D (IntAct/BioGRID) [PMID 33707221, 35271311]; POLR2E (IntAct/BioGRID) [PMID 24981860, 33707221, 35271311]; POLR2F (IntAct) [PMID 33707221]; POLR2G (IntAct/BioGRID) [PMID 24981860, 33707221]; POLR2H (IntAct/BioGRID) [PMID 24981860, 33707221].
MED11 interacts with POLR2I (IntAct/BioGRID) [PMID 24981860, 33707221]; POLR2J (IntAct) [PMID 33707221]; POLR2K (IntAct) [PMID 33707221]; POLR2L (IntAct) [PMID 33707221]; PRDX1 (BioGRID) [PMID 35271311]; PSMG1 (BIND) [PMID 15989967]; SGF29 (IntAct/BioGRID) [PMID 32296183]; SLC37A1 (BIND) [PMID 15989967]; SOD1 (BIND) [PMID 15989967]; SSC5D (IntAct/BioGRID) [PMID 32296183]; SYCE2 (IntAct/BioGRID) [PMID 32296183]; SYNJ1 (BIND) [PMID 15989967]; TACC2 (HPRD) [PMID 15175163]; TBP (IntAct) [PMID 33707221]; TFF1 (BIND) [PMID 15989967]; TMEM50B (BIND) [PMID 15989967]; TNIP2 (BioGRID) [PMID 27609421]; TRIP4 (BioGRID) [PMID 20133760]; URB1 (BIND) [PMID 15989967]; URB1-AS1 (BIND) [PMID 15989967]; USHBP1 (IntAct/BioGRID) [PMID 32296183].
MED11 is in a complex with CCNC (CORUM) [PMID 15175163]; CDK19 (CORUM) [PMID 15175163]; CDK8 (CORUM) [PMID 15175163]; MED1 (IntAct/CORUM) [PMID 14576168, 14638676, 14681455, 15175163, 35725906]; MED10 (IntAct/CORUM) [PMID 14576168, 14681455, 15175163, 35725906]; MED12 (CORUM) [PMID 15175163]; MED13 (CORUM) [PMID 14576168, 15175163]; MED13L (CORUM) [PMID 14576168, 15175163]; MED14 (IntAct/CORUM) [PMID 14576168, 14681455, 15175163, 35725906]; MED15 (IntAct/CORUM) [PMID 14576168, 14681455, 15175163, 35725906]; MED16 (IntAct/CORUM) [PMID 14576168, 14681455, 15175163, 35725906]; MED17 (IntAct/CORUM) [PMID 14576168, 14638676, 14681455, 15175163, 35725906]; MED18 (IntAct/CORUM) [PMID 14576168, 14638676, 14681455, 15175163, 35725906]; MED19 (IntAct/CORUM) [PMID 14576168, 14638676, 14681455, 15175163, 35725906]; MED20 (IntAct/CORUM) [PMID 14576168, 14681455, 15175163, 35725906]; MED21 (IntAct/CORUM) [PMID 14576168, 14681455, 15175163, 35725906]; MED22 (IntAct/CORUM) [PMID 14576168, 14638676, 14681455, 15175163, 35725906]; MED23 (IntAct/CORUM) [PMID 14576168, 14681455, 15175163, 35725906]; MED24 (IntAct/CORUM) [PMID 14576168, 14681455, 15175163, 35725906]; MED25 (IntAct/CORUM) [PMID 14576168, 14638676, 14681455, 15175163, 35725906]; MED26 (IntAct/CORUM) [PMID 14576168, 14681455, 15175163, 35725906]; MED27 (IntAct/CORUM) [PMID 14576168, 14681455, 15175163, 35725906]; MED28 (IntAct/CORUM) [PMID 14681455, 15175163, 35725906]; MED29 (IntAct/CORUM) [PMID 14576168, 14638676, 14681455, 15175163, 35725906]; MED30 (IntAct/CORUM) [PMID 14576168, 14681455, 15175163, 35725906].
MED11 is in a complex with MED31 (IntAct/CORUM) [PMID 14576168, 14681455, 15175163, 35725906]; MED4 (IntAct/CORUM) [PMID 14576168, 14638676, 14681455, 15175163, 35725906]; MED6 (IntAct/CORUM) [PMID 14576168, 14681455, 15175163, 35725906]; MED7 (IntAct/CORUM) [PMID 14576168, 14681455, 15175163, 35725906]; MED8 (IntAct/CORUM) [PMID 14576168, 14638676, 14681455, 15175163, 35725906]; MED9 (IntAct/CORUM) [PMID 14681455, 15175163, 35725906]; OPA1 (CORUM) [PMID 14576168].